Organism: Mus musculus
Source: Rat Genome Database disease ontology annotations
Evidence codes: IAGP association of genotype and phenotype; ISO sequence orthology

Genes annotated directly (1):
- Mast1 (microtubule associated serine/threonine kinase 1): IAGP from MouseDO; ISO from OMIM; ISO from ClinVar PMID:25741868

Disease: mega-corpus-callosum syndrome with cerebellar hypoplasia and cortical malformations
A syndromic intellectual disability characterized by global developmental delay, impaired intellectual development, and characteristic brain abnormalities that has material basis in heterozygous mutation in the MAST1 gene on chromosome 19p13.13.
Identifier: DOID:0111403
Synonyms: MAST1-RELATED CONDITION; MCCCHCM
Parent terms: is a autosomal dominant disease; is a syndromic intellectual disability
